# Scar conditions and fibrosis of skin

Organism: Homo sapiens
Source: Enrichr library PheWeb 2019
Set type: genes mapped to variants associated with a trait
Resource: http://pheweb.sph.umich.edu/

Genes (13):
- UBE3A (ubiquitin protein ligase E3A)
- ADM2 (adrenomedullin 2)
- PZP (PZP alpha-2-macroglobulin like)
- DACH2 (dachshund family transcription factor 2)
- SBF1 (SET binding factor 1)
- CDH8 (cadherin 8)
- LINC01644 (long independently transcribed non-coding RNA 1644)
- CHST11 (carbohydrate sulfotransferase 11)
- TRAPPC12 (trafficking protein particle complex subunit 12)
- GPAT3 (glycerol-3-phosphate acyltransferase 3)
- SYNPR (synaptoporin)
- TLE4 (TLE family member 4, transcriptional corepressor)
- C7orf33 (chromosome 7 open reading frame 33)
